Organism: Homo sapiens
Source: Rat Genome Database disease ontology annotations
Evidence codes: EXP inferred from experiment; IAGP association of genotype and phenotype

Genes annotated directly (3):
- MPV17 (mitochondrial inner membrane protein MPV17): IAGP from ClinVar; IAGP from ClinVar PMID:16199547; IAGP from ClinVar PMID:16582910; 8 more
- SAMHD1 (SAM and HD domain containing deoxynucleoside triphosphate triphosphohydrolase 1): EXP from CTD PMID:26342080
- DGUOK: EXP from CTD PMID:26342080

Disease: Deoxyguanosine Kinase Deficiency
Identifier: DOID:9000761
Synonyms: Dguok-Related Mitochondrial Dna Depletion Syndrome; Hepatocerebral Mitochondrial Dna Depletion Syndrome; Mitochondrial Dna Depletion Syndrome, Hepatocerebral Form
Parent terms: is a mitochondrial metabolism disease
